medial membrane band
Candida dubliniensis CD36, Gene Ontology annotations

A sterol-rich region of the plasma membrane which forms at the cell surface overlying the contractile ring and spreads into the invaginating plasma membrane surrounding the septum.

Identifier: GO:0032178
Parent terms: is a cellular anatomical structure; part of plasma membrane; part of cell division site
Aspect: cellular component
Evidence codes: IEA electronic annotation

Genes annotated directly (1):
- HOF1 (formin-binding protein): located in, IEA
